Set: GOBP_POSITIVE_REGULATION_OF_NOTCH_SIGNALING_PATHWAY
Species: Mus musculus
Database: MSigDB 2026.2.Mm, GO biological process
Description: positive regulation of Notch signaling pathway
Exact source: GO:0045747

Members (49):
Aak1, Acvrl1, Ascl1, Bmp2k, Ccn3, Cntn6, Dll1, Dll4, Enho, Epn2, Fgf10, Gata5, Gdf2, Gsx2, Hes1, Hes5, Il6st, Itgb1bp1, Jag1, Jag2, Kit, Lfng, Mesp1, Mfng, Mrpl4,
Nepro, Nod2, Notch1, Pdcd10, Poglut1, Rfng, Rhbdf2, Robo1, Robo2, Slc35c2, Sox2, Src, Stat3, Tgfb2, Tm2d1, Tm2d2, Tm2d3, Tm9sf5, Trp63, Tspan14, Tspan5, Wnt1, Yap1, Zmiz1
